# PMC6859500-mmc5.xlsx-Common Down-61 Common Downregulated Elements In TGF-b TAS And TGF-b TAS

Organism: Homo sapiens
Source: Enrichr library Rummagene signatures
Set type: gene sets mined from supplementary tables of open-access papers
Resource: https://rummagene.com/

Labelled down (65):
PGLYRP4, ALDH3A1, CEACAM7, PRELP, CLDN8, ELAPOR1, LYNX1-SLURP2, RNF39, CEACAM5, PSG9, TRIM31, KLRG2, ROR2, TGM5, PSG1, CCL17, SLC39A2, CYP2W1, PSG4, MBOAT1, ALPP, FOXJ1, CEACAM6, CALB1, FBP1,
DHRS2, ATP6V1B1, ABCB11, MPPED1, FOXN1, IL20RA, PSG7, LYNX1, MB, SCNN1G, KRT9, AGR2, ACE2, PGLYRP3, PSG3, GPR132, KRT1, GPR15LG, ARHGAP28, SCGB1A1, ALPI, TGFBR3, LY6G6C, SCEL, PLLP,
PSG6, DEFB1, FOXQ1, THEM5, ALPG, LYPD2, KLK11, STOX1, CYP26A1, PTGES, PSG8, NRG2, KRT4, CEACAM1, LUM

Study: PMC6859500
